decreased germinal center B cell number
Mus musculus, Mouse Genome Informatics, Mammalian Phenotype annotations of single-gene genotypes

reduced number of rapidly cycling mature B cells which have downregulated IgD expression and exhibit high levels of binding by peanut agglutinin (PNA), and are involved in T-dependent immune responses; germinal center B cells are found typically in the germinal centers of lymph nodes and spleen

Identifier: MP:0008178
Synonyms: decreased germinal centre B cell number; reduced germinal center B cell number; reduced germinal centre B cell number
Parent terms: is a decreased mature B cell number; is a abnormal germinal center B cell number
Child terms with annotated genes: absent germinal center B cells (5); decreased early germinal center B cell number (1); decreased late germinal center B cell number (1)

Genes whose perturbation gives this phenotype (22):
- Bcl6 (B cell leukemia/lymphoma 6): Bcl6<tm1.1Toka>/Bcl6<tm1.1Toka> PMID:21636294
- Card11 (caspase recruitment domain family, member 11): Card11<em1Welu>/Card11<em1Welu> PMID:31784498
- Cd274 (CD274 antigen): Cd274<tm1Lpc>/Cd274<tm1Lpc> PMID:21061440
- Cd84 (CD84 antigen): Cd84<tm1Pls>/Cd84<tm1Pls> PMID:20153220
- Cdh17 (cadherin 17): Cdh17<tm1Ohn>/Cdh17<tm1Ohn> PMID:15688343
- Clta (clathrin light chain A): Clta<tm1.2Fmb>/Clta<tm1.2Fmb> PMID:27540116
- Dock8 (dedicator of cytokinesis 8): Dock8<pri>/Dock8<pri> PMID:19898472
- Galnt1 (polypeptide N-acetylgalactosaminyltransferase 1): Galnt1<tm1.1Jxm>/Galnt1<tm1.1Jxm> PMID:17923703
- Icos (inducible T cell co-stimulator): Icos<tm1Dgry>/Icos<tm1Dgry> PMID:17549732
- Ighg2c (immunoglobulin heavy constant gamma 2C): Ighg2c<em2Wliu>/Ighg2c<em2Wliu> PMID:35133976
- Il21 (interleukin 21): Il21<tm1Lex>/Il21<tm1Lex> PMID:18602282
- Map3k14 (mitogen-activated protein kinase kinase kinase 14): Map3k14<tm1.2Gne>/Map3k14<tm1.2Gne> PMID:26116508
- Mir155 (microRNA 155): Mir155<tm1.1Rsky>/Mir155<tm1.1Rsky> PMID:17463289
- Mir210 (microRNA 210): Mir210<tm1.1Wtsi>/Mir210<tm1.1Wtsi> PMID:23960236
- Mirc14: Mirc14<tm1.2Czc>/Mirc14<tm1.2Czc> PMID:22916024
- Rragc (Ras-related GTP binding C): Rragc<em1Efe>/Rragc<+> PMID:34260908
- Sh2d1a (SH2 domain containing 1A): Sh2d1a<tm1Cpt>/Sh2d1a<tm1Cpt> PMID:22613797; Sh2d1a<tm2.1Vei>/Sh2d1a<tm2.1Vei> PMID:18212118; Sh2d1a<tm1Cpt>/Y PMID:22613797
- Sik3 (SIK family kinase 3): Sik3<tm1a(EUCOMM)Hmgu>/Sik3<tm1a(EUCOMM)Hmgu>
- Tnfsf15 (tumor necrosis factor (ligand) superfamily, member 15): Tnfsf15<tm1Hluo>/Tnfsf15<tm1Hluo> PMID:24140642
- Tox2 (TOX high mobility group box family member 2): Tox2<em1Cdon>/Tox2<em1Cdon> PMID:31732165
- Zc3h12c (zinc finger CCCH type containing 12C): Zc3h12c<tm2d(EUCOMM)Hmgu>/Zc3h12c<tm2d(EUCOMM)Hmgu> PMID:31126966
- Zeb1 (zinc finger E-box binding homeobox 1): Zeb1<m1Btlr>/Zeb1<m1Btlr> PMID:22761313

Further genes annotated to more specific terms (6):
- Aicda (activation-induced cytidine deaminase)
- Bach2 (BTB and CNC homology, basic leucine zipper transcription factor 2)
- Batf (basic leucine zipper transcription factor, ATF-like)
- Cd40 (CD40 antigen)
- Ltb (lymphotoxin B)
- Tnf (tumor necrosis factor)
